Organism: Homo sapiens
Source: DISEASES (Jensen lab), knowledge channel; confidence from 1 to 5

Genes annotated directly: confidence 4, UniProtKB-KW (73):
- ARSG (arylsulfatase G)
- PNPLA6 (patatin like domain 6, lysophospholipase)
- TLR4 (toll like receptor 4)
- TLCD3B (TLC domain containing 3B)
- AGBL5 (AGBL carboxypeptidase 5)
- MT-ATP6 (mitochondrially encoded ATP synthase 6)
- PHYH (phytanoyl-CoA 2-hydroxylase)
- GNAT1 (G protein subunit alpha transducin 1)
- IFT54 (intraflagellar transport 54)
- BBS2 (Bardet-Biedl syndrome 2)
- CLCC1 (chloride channel CLIC like 1)
- NEK2 (NIMA related kinase 2)
- POMGNT1 (protein O-linked mannose N-acetylglucosaminyltransferase 1 (beta 1,2-))
- IDH3A (isocitrate dehydrogenase (NAD(+)) 3 catalytic subunit alpha)
- CFAP418 (cilia and flagella associated protein 418)
- HK1 (hexokinase 1)
- SLC4A4 (solute carrier family 4 member 4)
- ALMS1 (ALMS1 centrosome and basal body associated protein)
- MFRP (membrane frizzled-related protein)
- ABHD12 (abhydrolase domain containing 12, lysophospholipase)
- OFD1 (OFD1 centriole and centriolar satellite protein)
- CDH23 (cadherin related 23)
- WHRN (whirlin)
- EXOSC2 (exosome component 2)
- CEP250 (centrosomal protein 250)
- ARHGEF18-2
- TRNT1 (tRNA nucleotidyl transferase 1)
- HKDC1 (hexokinase domain containing 1)
- PRPS1 (phosphoribosyl pyrophosphate synthetase 1)
- SCAPER (S-phase cyclin A associated protein in the ER)
- PEX7 (peroxisomal biogenesis factor 7)
- PRPF6 (pre-mRNA processing factor 6)
- NPHP1 (nephrocystin 1)
- ADGRV1 (adhesion G protein-coupled receptor V1)
- USH1G (USH1 protein network component sans)
- HGSNAT (heparan-alpha-glucosaminide N-acetyltransferase)
- PPP2R3C (protein phosphatase 2 regulatory subunit B''gamma)
- HARS1 (histidyl-tRNA synthetase 1)
- ARL6 (ARF like GTPase 6)
- IMPG1 (interphotoreceptor matrix proteoglycan 1)
- GRK1 (G protein-coupled receptor kinase 1)
- GNB3 (G protein subunit beta 3)
- NPHP4 (nephrocystin 4)
- AHR (aryl hydrocarbon receptor)
- TMEM216 (transmembrane protein 216)
- SLC7A14 (solute carrier family 7 member 14)
- SAMD11 (sterile alpha motif domain containing 11)
- NYX (nyctalopin)
- KIAA1549 (KIAA1549)
- PRPF4 (pre-mRNA splicing tri-snRNP complex factor PRPF4)
- TUBB4B (tubulin beta 4B class IVb)
- VWA8 (von Willebrand factor A domain containing 8)
- SDCCAG8 (SHH signaling and ciliogenesis regulator SDCCAG8)
- FLVCR1 (FLVCR choline and heme transporter 1)
- RP1L1 (RP1 like 1)
- KIF3B (kinesin family member 3B)
- PCYT1A (phosphate cytidylyltransferase 1A, choline)
- IFT172 (intraflagellar transport 172)
- CIB2 (calcium and integrin binding family member 2)
- CRB2 (crumbs cell polarity complex component 2)
- TMEM67 (transmembrane protein 67)
- DHX38 (DEAH-box helicase 38)
- REEP6 (receptor accessory protein 6)
- CEP78 (centrosomal protein 78)
- MYO7A (myosin VIIA)
- USH1C (USH1 protein network component harmonin)
- PCDH15 (protocadherin related 15)
- IFT140 (intraflagellar transport 140)
- ARHGEF18 (Rho/Rac guanine nucleotide exchange factor 18)
- PDZD7 (PDZ domain containing 7)
- MAK (male germ cell associated kinase)
- ESPN (espin)
- DHDDS (dehydrodolichyl diphosphate synthase subunit)

Genes annotated directly: confidence 5, MedlinePlus | confidence 4, UniProtKB-KW (96):
- CDHR1 (cadherin related family member 1)
- C3 (complement C3)
- SPATA7 (spermatogenesis associated 7)
- RD3 (RD3 regulator of GUCY2D)
- IQCB1 (IQ motif containing B1)
- USP45 (ubiquitin specific peptidase 45)
- PDE6B (phosphodiesterase 6B)
- PRPH2 (peripherin 2)
- TTLL5 (tubulin tyrosine ligase like 5)
- CA4 (carbonic anhydrase 4)
- TRPM1 (transient receptor potential cation channel subfamily M member 1)
- TTC8 (tetratricopeptide repeat domain 8)
- SEMA4A (semaphorin 4A)
- C2 (complement C2)
- GUCA1A (guanylate cyclase activator 1A)
- POC1B (POC1 centriolar protein B)
- USH2A (usherin)
- GRM6 (glutamate metabotropic receptor 6)
- RAX2 (retina and anterior neural fold homeobox 2)
- UNC119 (unc-119 lipid binding chaperone)
- TOPORS (TOP1 binding arginine/serine rich protein, E3 ubiquitin ligase)
- CFB (complement factor B)
- EYS (EGF-like photoreceptor maintenance factor)
- RAB28 (RAB28, member RAS oncogene family)
- PRPF8 (pre-mRNA processing factor 8)
- PDE6G (phosphodiesterase 6G)
- NRL (neural retina leucine zipper)
- RIMS1 (regulating synaptic membrane exocytosis 1)
- CACNA1F (calcium voltage-gated channel subunit alpha1 F)
- IMPDH1 (inosine monophosphate dehydrogenase 1)
- ADAM9 (ADAM metallopeptidase domain 9)
- LRAT (lecithin retinol acyltransferase)
- CFH (complement factor H)
- SAG (S-antigen visual arrestin)
- RP9 (RP9 pre-mRNA splicing factor)
- PRPF31 (pre-mRNA processing factor 31)
- RDH12 (retinol dehydrogenase 12)
- GPR179 (G protein-coupled receptor 179)
- CST3 (cystatin C)
- RP1 (RP1 axonemal microtubule associated)
- CFI (complement factor I)
- CNGB1 (cyclic nucleotide gated channel subunit beta 1)
- CRX (cone-rod homeobox)
- RBP3 (retinol binding protein 3)
- BEST1 (bestrophin 1)
- LCA5 (lebercilin LCA5)
- CEP290 (centrosomal protein 290)
- MERTK (MER proto-oncogene, tyrosine kinase)
- CNNM4 (cyclin and CBS domain divalent metal cation transport mediator 4)
- RP2 (RP2 activator of ARL3 GTPase)
- CNGA3 (cyclic nucleotide gated channel subunit alpha 3)
- HMCN1 (hemicentin 1)
- GDF6 (growth differentiation factor 6)
- ROM1 (retinal outer segment membrane protein 1)
- RPGR (retinitis pigmentosa GTPase regulator)
- PDE6A (phosphodiesterase 6A)
- ERCC6 (ERCC excision repair 6, chromatin remodeling factor)
- WDR19 (WD repeat domain 19)
- LRIT3 (leucine rich repeat, Ig-like and transmembrane domains 3)
- ARMS2 (age-related maculopathy susceptibility 2)
- HTRA1 (HtrA serine peptidase 1)
- AIPL1 (AIP like 1 HSP90 co-chaperone)
- TULP1 (TUB like protein 1)
- PRPF3 (pre-mRNA processing factor 3)
- IDH3B (isocitrate dehydrogenase (NAD(+)) 3 non-catalytic subunit beta)
- RHO (rhodopsin)
- ELOVL4 (ELOVL fatty acid elongase 4)
- FBLN5 (fibulin 5)
- ZNF408 (zinc finger protein 408)
- NMNAT1 (nicotinamide nucleotide adenylyltransferase 1)
- C9 (complement C9)
- CLRN1 (clarin 1)
- PRCD (photoreceptor disc component)
- FAM161A (FAM161 centrosomal protein A)
- IMPG2 (interphotoreceptor matrix proteoglycan 2)
- SNRNP200 (small nuclear ribonucleoprotein U5 subunit 200)
- GUCA1B (guanylate cyclase activator 1B)
- PROM1 (prominin 1)
- PCARE (photoreceptor cilium actin regulator)
- KCNJ13 (potassium inwardly rectifying channel subfamily J member 13)
- NR2E3 (nuclear receptor subfamily 2 group E member 3)
- KLHL7 (kelch like family member 7)
- CNGB3 (cyclic nucleotide gated channel subunit beta 3)
- CNGA1 (cyclic nucleotide gated channel subunit alpha 1)
- SLC24A1 (solute carrier family 24 member 1)
- KCNV2 (potassium voltage-gated channel modifier subfamily V member 2)
- RPE65 (retinoid isomerohydrolase RPE65)
- CX3CR1 (C-X3-C motif chemokine receptor 1)
- RGR (retinal G protein coupled receptor)
- ABCA4 (ATP binding cassette subfamily A member 4)
- PITPNM3 (PITPNM family member 3)
- CRB1 (crumbs cell polarity complex component 1)
- DRAM2 (DNA damage regulated autophagy modulator 2)
- GUCY2D (guanylate cyclase 2D, retinal)
- ZNF513 (zinc finger protein 513)
- RPGRIP1 (RPGR interacting protein 1)

Genes annotated directly: confidence 5, MedlinePlus (40):
- AADAC (arylacetamide deacetylase)
- APOE (apolipoprotein E)
- ASPM (assembly factor for spindle microtubules)
- CABP4 (calcium binding protein 4)
- CACNA2D4 (calcium voltage-gated channel auxiliary subunit alpha2delta 4)
- CERKL (CERK like autophagy regulator)
- CETP (cholesteryl ester transfer protein)
- CFAP410 (cilia and flagella associated protein 410)
- CFHR1 (complement factor H related 1)
- CFHR2 (complement factor H related 2)
- CFHR3 (complement factor H related 3)
- CFHR4 (complement factor H related 4)
- CFHR5 (complement factor H related 5)
- CHM (CHM Rab escort protein)
- COL10A1 (collagen type X alpha 1 chain)
- COL8A1 (collagen type VIII alpha 1 chain)
- CTNNB1 (catenin beta 1)
- CYP4V2 (cytochrome P450 family 4 subfamily V member 2)
- F13B (coagulation factor XIII B chain)
- FILIP1L (filamin A interacting protein 1 like)
- FRK (fyn related Src family tyrosine kinase)
- FSCN2 (fascin actin-bundling protein 2, retinal)
- FZD4 (frizzled class receptor 4)
- KIF11 (kinesin family member 11)
- LIPC (lipase C, hepatic type)
- LRP5 (LDL receptor related protein 5)
- MAP2 (microtubule associated protein 2)
- MT-TS2 (mitochondrially encoded tRNA serine 2 (AGU/C))
- MYCN (MYCN proto-oncogene, bHLH transcription factor)
- NDP (norrin cystine knot growth factor NDP)
- OAT (ornithine aminotransferase)
- PDE6C (phosphodiesterase 6C)
- RB1 (RB transcriptional corepressor 1)
- RGS9 (regulator of G protein signaling 9)
- RGS9BP (regulator of G protein signaling 9 binding protein)
- RLBP1 (retinaldehyde binding protein 1)
- RS1 (retinoschisin 1)
- TIMP3 (TIMP metallopeptidase inhibitor 3)
- TNFRSF10A (TNF receptor superfamily member 10a)
- TSPAN12 (tetraspanin 12)

Term: ICD10:H3
